Organism: Mus musculus
Source: miEAA, miRBase Seed family mature

microRNAs (1):
- mmu-miR-5624-5p

microRNA set: AUUGUAA
